# fatty acid elongase activity

Organism: Dictyostelium discoideum
Source: Gene Ontology annotations
Aspect: molecular function
Evidence codes: IBA biological aspect of ancestor; IDA direct assay; IEA electronic annotation

Catalysis of the reaction: a very-long-chain acyl-CoA + H+ + malonyl-CoA = a very-long-chain 3-oxoacyl-CoA + CO2 + CoA. This reaction is the first (condensation) step of the four-step fatty acid elongation cycle in the endoplasmic reticulum that extends fatty acids of C-16 or longer with an additional 2-C unit.

Genes annotated directly (2):
- cutA (fatty acid elongase 3-ketoacyl-CoA synthase): enables, IBA
- eloA (GNS1/SUR4 family protein): enables, IDA PMID:18621026; IEA; IBA

Genes annotated directly: enables, IEA; IBA (6):
DDB_G0270312, DDB_G0271066, DDB_G0272012, DDB_G0274669, DDB_G0277569, sre1

Identifier: GO:0009922
Synonyms: elongation of very long chain fatty acids activity; ELOVL; very-long-chain 3-ketoacyl-CoA synthase; very-long-chain 3-oxoacyl-CoA synthase; very-long-chain beta-ketoacyl-CoA synthase
Parent terms: is a acyltransferase activity, transferring groups other than amino-acyl groups
